# olfactory bulb interneuron differentiation

Organism: Gallus gallus
Source: Gene Ontology annotations
Aspect: biological process
Evidence codes: IEA electronic annotation

The process in which a neuroblast acquires specialized features of an interneuron residing in the olfactory bulb.

Genes annotated directly (1):
- ERBB4 (erb-b2 receptor tyrosine kinase 4): involved in, IEA

Further genes annotated to more specific terms (2):
- ROBO1 (roundabout guidance receptor 1)
- SLIT2 (slit guidance ligand 2)

Identifier: GO:0021889
Parent terms: is a central nervous system neuron differentiation; part of olfactory bulb development
Child terms with annotated genes: olfactory bulb interneuron development (2)
